Organism: Homo sapiens
Source: miEAA, NPInter mature

microRNAs (6):
- hsa-miR-192-3p
- hsa-miR-208a-3p
- hsa-miR-208b-3p
- hsa-miR-215-5p
- hsa-miR-371a-3p
- hsa-miR-499a-3p

microRNA set: AC005606.15
